# P9.a

Organism: Caenorhabditis elegans
Source: WormBase anatomy annotations

descendent cell of P9, anterior

Genes expressed here (6):
- ceh-6 (Homeobox protein ceh-6): WBPaper00004617
- cki-1 (Cyclin-dependent kinase inhibitor 1): WBPaper00003201
- mab-5 (Homeobox protein mab-5): WBPaper00001798
- nlp-26 (Neuropeptide-Like Protein): WBPaper00059670
- pig-1 (Maternal embryonic leucine zipper kinase): uncertain, WBPaper00027680
- ref-2 (Zinc finger transcription factor ref-2): WBPaper00005355

Identifier: WBbt:0006885
Parent terms: is a post-embryonic cell
